fermentative growth: decreased
Saccharomyces cerevisiae S288C, Saccharomyces Genome Database phenotype annotations

Growth while utilizing a fermentable carbon source.

Child terms with annotated genes: fermentative growth: decreased (glucose) (2); fermentative growth: decreased (xylose) (1); fermentative growth: decreased (galactose) (1); fermentative growth: decreased (maltose) (1)

Genes whose perturbation gives this phenotype (7):
- CBP3 (Cbp3p): null, classical genetics PMID:31537648
- CDC48 (AAA family ATPase CDC48): reduction of function, classical genetics, YPGlc PMID:16822868
- GCN5 (histone acetyltransferase GCN5): null, classical genetics, YP 2% glucose | permissive temperature (28°C) PMID:30777878
- MBP1 (transcription factor MBP1): null, homozygous diploid, molasses, maximum ethanol concentration decreased under oxygen-limited, but not under aerobic conditions relat PMID:34346754
- POS5 (NADH kinase): null, classical genetics PMID:16760478
- RPI1 (Rpi1p): null, classical genetics PMID:19678848
- XRN1 (chromatin-binding exonuclease XRN1): null, classical genetics, YPD PMID:35173156; reduction of function, classical genetics, YPD PMID:35173156

Further genes annotated to more specific terms (4):
TPI1, BCY1, PGK1, GRE3
